GO term: negative regulation of fatty acid transport
Species: Homo sapiens
Database: Gene Ontology annotations
Description: Any process that stops, prevents, or reduces the frequency, rate or extent of fatty acid transport.
Identifier: GO:2000192
Parent terms: is a negative regulation of lipid transport; is a negative regulation of organic acid transport; is a regulation of fatty acid transport
Regulates: negatively regulates fatty acid transport
Child terms with annotated genes: negative regulation of icosanoid secretion (3); negative regulation of long-chain fatty acid import into cell (4)
Aspect: biological process
Evidence codes: IMP mutant phenotype

Genes annotated directly (1):
- FIS1 (fission, mitochondrial 1): involved in, IMP (occurs in endothelial cell) PMID:32521232

Further genes annotated to more specific terms (7):
- ACSL4 (acyl-CoA synthetase long chain family member 4)
- AKT1 (AKT serine/threonine kinase 1)
- AKT2 (AKT serine/threonine kinase 2)
- CYP4F2 (cytochrome P450 family 4 subfamily F member 2)
- IRS2 (insulin receptor substrate 2)
- PLA2R1 (phospholipase A2 receptor 1)
- THBS1 (thrombospondin 1)
